Organism: Rattus norvegicus
Source: miEAA, GO Annotations indirect mature

microRNAs (1):
rno-miR-9a-3p

microRNA set: negative regulation of low-density lipoprotein particle clearance (GO:0010989)
